# normal DNA binding at MCB

Organism: Schizosaccharomyces pombe
Source: PomBase single-locus phenotype annotations

A molecular function phenotype in which occurrence of DNA binding at a Mlu1 cell cycle box (MCB) by a gene product is normal (i.e. indistinguishable from wild type). The relevant gene product may be encoded by the mutated gene, or by a different gene.

Genes whose perturbation gives this phenotype (1):
- cdc2 (cyclin-dependent protein kinase Cdk1/Cdc2): cdc2-A21 (amino_acid_mutation, Not assayed or wild type, Electrophoretic mobility shift assay data) PMID:8223442

Identifier: FYPO:0007564
Synonyms: normal DNA binding at Mlu1 cell cycle box; normal MCB DNA binding; normal RNA polymerase II proximal promoter sequence-specific DNA binding at MCB; normal RNA polymerase II proximal promoter sequence-specific DNA binding at Mlu1 cell cycle box
Parent terms: is a normal DNA binding
